GO term: Okazaki fragment processing involved in mitotic DNA replication
Species: Saccharomyces cerevisiae S288C
Database: Gene Ontology annotations
Description: Any DNA replication, Okazaki fragment processing that is involved in mitotic cell cycle DNA replication.
Identifier: GO:1903461
Synonyms: DNA replication, Okazaki fragment processing involved in DNA replication involved in S phase involved in mitotic cell cycle; DNA replication, Okazaki fragment processing involved in DNA replication involved in S-phase involved in mitotic cell cycle; DNA replication, Okazaki fragment processing involved in mitotic nuclear cell cycle DNA replication
Parent terms: is a DNA replication, Okazaki fragment processing; is a mitotic cell cycle process; part of mitotic DNA replication
Aspect: biological process
Evidence codes: IBA biological aspect of ancestor

Genes annotated directly (1):
- CDC9 (DNA ligase (ATP) CDC9): involved in, IBA
